Disease: developmental and epileptic encephalopathy 104
Species: Homo sapiens
Database: Rat Genome Database disease ontology annotations
Description: A developmental and epileptic encephalopathy characterized by developmental delay in the first few months of life and drug-resistant focal and generalized tonic-clonic seizures that has material basis in heterozygous mutation in the ATP6V0A1 on chromosome 17q21.
Identifier: DOID:0070390
Synonyms: DEE104; early infantile epileptic encephalopathy 104
Parent terms: is a autosomal dominant disease; is a developmental and epileptic encephalopathy
Evidence codes: IAGP association of genotype and phenotype

Genes annotated directly (1):
- ATP6V0A1 (ATPase H+ transporting V0 subunit a1): IAGP from ClinVar; IAGP from OMIM; IAGP from ClinVar PMID:21832060; 1 more
